Organism: Rattus norvegicus
Source: Gene Ontology annotations
Aspect: molecular function
Evidence codes: IBA biological aspect of ancestor; IDA direct assay; IEA electronic annotation; ISO sequence orthology

Genes annotated directly (5):
- Psme4: enables, IEA; IBA; ISO
- App (amyloid beta precursor protein): enables, IDA PMID:12493564
- Pcolce (procollagen C-endopeptidase enhancer): enables, IBA; ISO
- Cflar (CASP8 and FADD-like apoptosis regulator): enables, IEA; ISO
- Fbln1 (fibulin 1): enables, IEA; ISO

Genes annotated directly: enables, ISO (7):
- Cav1 (caveolin 1)
- Clpx
- Fgl2 (fibrinogen-like 2)
- Fn1 (fibronectin 1)
- Pcolce2 (procollagen C-endopeptidase enhancer 2)
- Prss22 (serine protease 22)
- Svbp (small vasohibin binding protein)

Further genes annotated to more specific terms (41):
Adrm1, Aim2, Apaf1, Aph1a, Aph1b, Atp2a3, Bad, Casp8, Casp8ap2, Ctsc, Ctsh, Dmwd, Furin, Hspd1, Lgmn, LOC100360522, Malt1, Ncstn, Ngf, Nkx3-1, Nlrc4, Nlrp1a, Nlrp1b, Nlrp3, Nrdc,
Psenen, Psmd14, Psme1, Psme2, Psme3, Pycard, Rock2, Rplp1, Sfrp2, Tank, Tifab, Timm50, Vcp, Vsir, Wdr20, Wdr48

GO term: peptidase activator activity
Binds to and increases the activity of a peptidase.
Identifier: GO:0016504
Parent terms: is a enzyme activator activity; is a peptidase regulator activity
Child terms with annotated genes: peptidase activator activity involved in apoptotic process (8); deubiquitinase activator activity (8); endopeptidase activator activity (25)
